Gene list: KRT10
Species: Homo sapiens
Database: Harmonizome dataset Pathway Commons Protein-Protein Interactions
Description: keratin 10, type I. This gene encodes a member of the type I (acidic) cytokeratin family, which belongs to the superfamily of intermediate filament (IF) proteins. Keratins are heteropolymeric structural proteins which form the intermediate filament. These filaments, along with actin microfilaments and microtubules, compose the cytoskeleton of epithelial cells. Mutations in this gene are associated with epidermolytic hyperkeratosis. This gene is located within a cluster of keratin family members on chromosome 17q21. [provided by RefSeq, Jul 2008] (NCBI Entrez Gene Database, 3858)
Link: http://www.ncbi.nlm.nih.gov/gene/3858
Set type: interacting protein
Association: protein-protein associations from low-throughput or high-throughput protein-protein interaction data
Measurement: association by data aggregation

Genes (1654):
AAK1, AAMP, AARS1, ABAT, ABCD3, ABCE1, ABCF1, ACAA1, ACACA, ACACB, ACAD9, ACADM, ACAT1, ACLY, ACO2, ACOT13, ACOT8, ACOX1, ACSM3, ACTA1, ACTA2, ACTB, ACTBL2, ACTC1, ACTG1,
ACTG2, ACTL6A, ACTN1, ACTN4, ACTR2, ACTR3, ADRA1B, ADRB2, AFDN, AGA, AGFG1, AGL, AGO1, AGO2, AGO3, AGRN, AHCY, AHNAK, AHNAK2, AHSA1, AHSG, AIFM1, AIMP1, AIMP2, AK2,
AKR1C1, AKT1, ALB, ALDH18A1, ALDH1B1, ALDH2, ALDH3A2, ALDH9A1, ALDOA, ALDOC, ALYREF, AMPD1, AMPD3, ANAPC1, ANK2, ANKFY1, ANKHD1, ANP32A, ANP32B, ANXA1, ANXA2, ANXA4, ANXA6, ANXA7, AOAH,
AP1M1, AP2A1, AP2A2, AP2B1, AP2M1, AP2S1, AP3D1, AP4E1, APEX1, APOA1, APOA2, APOA4, APOB, APOBEC3B, APOBEC3C, APOC1, APOC2, APOC3, APOE, APRT, ARAP1, ARCN1, ARF1, ARF5, ARF6,
ARFGEF2, ARG1, ARHGAP1, ARHGEF1, ARL1, ARL2, ARMC10, ARMC2, ARPC3, ARPC4, ASAH1, ASNS, ATG16L1, ATG3, ATG4A, ATG4B, ATG7, ATIC, ATM, ATP12A, ATP1A1, ATP1A2, ATP2A2, ATP5F1A, ATP5F1B,
ATP5F1C, ATP5MF, ATP5MG, ATP5PO, ATP6V1B2, ATP6V1G2, ATXN2L, AURKA, AURKB, AZGP1, AZI2, BAG2, BAG4, BAG6, BBC3, BCAP31, BCAS2, BCKDHA, BCL2L2-PABPN1, BEND5, BLVRB, BMP2K, BOLA2, BRIX1, BROX,
BUB3, BYSL, BZW1, BZW2, C18orf32, C1QBP, C4A, C8orf33, CABLES1, CACNA1I, CACNA2D2, CACYBP, CAD, CALCOCO2, CALM1, CALML5, CALR, CAMK1D, CAMK2D, CAMK2G, CAMKK2, CAMTA1, CAND1, CANX, CAP1,
CAPRIN1, CAPZA1, CAPZB, CARM1, CASP14, CAT, CAVIN1, CBL, CBR3, CBS, CBX3, CCAR1, CCNT1, CCT2, CCT3, CCT4, CCT5, CCT6A, CCT7, CCT8, CDC42, CDC45, CDC5L, CDC73, CDCA4,
CDCP1, CDH12, CDK2, CDK3, CDK4, CDK5, CDK5RAP3, CDSN, CDYL, CELF2, CEP44, CFB, CFD, CFH, CFL1, CFTR, CHD4, CHKB, CHLSN, CHMP2A, CHMP4C, CHTOP, CIRBP, CIZ1, CKAP2,
CKAP4, CKAP5, CKB, CLCA2, CLEC4M, CLIC1, CLIC2, CLIC5, CLINT1, CLNS1A, CLTB, CLTC, CLTCL1, CLU, CNBP, CNDP2, CNN2, CNN3, CNOT1, COA6, COASY, COL8A1, COMT, COPA, COPB1,
COPB2, COPE, COPG1, COPS5, COPS6, CORO1B, CORO1C, COXFA4, CP, CPAP, CPNE1, CPSF1, CPSF6, CPSF7, CRB1, CRK, CRKL, CROT, CS, CSE1L, CSNK1A1, CSNK1A1L, CSNK2A1, CSNK2A2, CSNK2B,
CST3, CSTA, CSTB, CTPS1, CTR9, CTSA, CTSD, CTSH, CTTN, CUL1, CUL2, CUL3, CUL4A, CUL4B, CUL5, CUL9, CYCS, CYP2C8, CYP4Z2P, DAB2, DAGLB, DAP3, DARS1, DAZAP1, DBN1,
DCC, DCD, DCPH1, DCUN1D1, DDB1, DDOST, DDR1, DDX1, DDX17, DDX18, DDX20, DDX21, DDX24, DDX27, DDX3X, DDX41, DDX42, DDX47, DDX5, DDX6, DENND3, DERL1, DGAT2L7P, DGKG, DHRS7,
DHX15, DHX16, DHX29, DHX30, DHX36, DHX57, DHX8, DHX9, DIAPH1, DICER1, DIMT1, DKC1, DLAT, DLD, DLST, DMD, DNAAF4, DNAJA1, DNAJA2, DNAJB1, DNAJB12, DNAJC10, DNAJC13, DNAJC7, DNM1L,
DNMT1, DOCK7, DOK1, DOK7, DPF2, DSC1, DSC2, DSG1, DSG4, DSP, DST, DTD1, DUT, DYNC1H1, DYNC1I2, DYNC1LI1, DYNC1LI2, DYNLL1, EBNA1BP2, ECH1, ECPAS, EDC4, EEA1, EEF1A1, EEF1A2,
EEF1B2, EEF1D, EEF1E1, EEF1G, EEF2, EFTUD2, EGFR, EHMT2, EIF2AK2, EIF2S3, EIF3A, EIF3B, EIF3C, EIF3D, EIF3E, EIF3F, EIF3G, EIF3H, EIF3I, EIF3K, EIF3L, EIF4A1, EIF4A3, EIF4G1, EIF4G3,
EIF4H, EIF5, EIF5A, EIF5A2, EIF5B, EIF6, ELAVL1, ELN, EMD, EMG1, ENO1, ENO2, EPB41, EPDR1, EPN1, EPPK1, EPRS1, EPS15, EPS15L1, ERH, ERLIN1, ERLIN2, ESD, ESYT1, ESYT2,
ETF1, ETFA, EVPL, EWSR1, EXOC6, EXOSC1, EXOSC10, EXOSC2, EXOSC3, EXOSC4, EXOSC9, EZR, F2, F7, F8, FAAH, FAHD1, FAM120A, FAM234A, FAM91A1, FARSB, FASN, FAU, FBL, FBXO22,
FDFT1, FECH, FEN1, FER, FERMT2, FERMT3, FGA, FGFR1, FIS1, FKBP1A, FKBP4, FLCN, FLG, FLG2, FLII, FLNA, FLNB, FLNC, FLOT1, FLOT2, FN1, FNIP1, FOLH1, FOXK1, FOXK2,
FSCN1, FTO, FTSJ3, FUS, FYCO1, G3BP1, G3BP2, G6PD, GABARAP, GABARAPL1, GABARAPL2, GABBR1, GAK, GALE, GALK1, GANAB, GAPDH, GAR1, GARIN5B, GARS1, GART, GCN1, GDF10, GDI2, GEMIN4,
GEMIN5, GFAP, GGH, GJC2, GLA, GLE1, GLO1, GLRX3, GLUD1, GM2A, GMDS, GMPPA, GMPS, GNAI3, GNB1, GNB1L, GNL3, GOLGA2, GOLGA7, GOLGB1, GOT1, GP1BB, GPC4, GPC6, GPI,
GPRC5A, GRAP2, GRB2, GRPEL1, GRSF1, GRWD1, GSK3A, GSK3B, GSN, GSTK1, GSTO1, GSTP1, GTF2I, GTF3C3, GTF3C4, GTPBP3, GTPBP4, GUCY2F, GYG1, GYS1, H1-0, H1-1, H1-10, H1-2, H1-4,
H1-5, H2AC1, H2AC13, H2AC4, H2AZ2, H2BC11, H2BC12L, H2BC13, H2BC21, H4C6, HACD3, HADHA, HADHB, HAT1, HBA2, HBG1, HBZ, HCFC1, HCFC2, HDAC1, HDAC6, HDGF, HDHD5, HEATR1, HEBP1,
HEBP2, HERC2, HIP1, HK2, HLA-B, HMGA1, HMGB1, HMGB2, HNF4A, HNRNPA0, HNRNPA1, HNRNPA2B1, HNRNPA3, HNRNPAB, HNRNPC, HNRNPCL1, HNRNPD, HNRNPDL, HNRNPF, HNRNPH1, HNRNPH2, HNRNPH3, HNRNPK, HNRNPL, HNRNPM,
HNRNPR, HNRNPU, HNRNPUL1, HNRNPUL2, HP, HP1BP3, HPRT1, HPX, HRNR, HSD17B10, HSD17B4, HSDL2, HSP90AA1, HSP90AA2P, HSP90AB1, HSP90AB2P, HSP90B1, HSPA1B, HSPA1L, HSPA4, HSPA4L, HSPA5, HSPA6, HSPA7, HSPA8,
HSPA9, HSPB1, HSPD1, HSPE1, HSPG2, HSPH1, HTATSF1, HUWE1, HYOU1, IARS1, ICAM4, IDH1, IDH2, IDI1, IDS, IFT54, IGDCC4, IGF2BP1, IGF2BP2, IGF2BP3, IGF2R, IGHA1, IGHG1, IGHG2, IGHM,
IGKC, IGKV1-5, IGLC1, IGLL1, IKBKE, IL36RN, ILF2, ILF3, ILK, IMMT, IMPDH2, INPP4B, INPP5D, INPPL1, IPO4, IPO5, IPO7, IQCB1, IQGAP1, IQGAP2, IQSEC1, IRAG1, IRAK2, IRGQ, IRS4,
ITGA2, ITGA4, ITGA5, ITGAV, ITGB1, ITGB4, ITGB5, ITIH1, ITSN2, JARID2, JPH1, JUN, JUP, KANK2, KARS1, KBTBD3, KBTBD6, KCNH2, KCNMA1, KEAP1, KHDRBS1, KHSRP, KIAA0232, KIDINS220, KLB,
KLHL12, KLK3, KPNA2, KPNB1, KRT1, KRT13, KRT14, KRT15, KRT16, KRT17, KRT18, KRT19, KRT2, KRT24, KRT27, KRT3, KRT31, KRT32, KRT33B, KRT35, KRT4, KRT5, KRT6A, KRT6B, KRT6C,
KRT7, KRT71, KRT73, KRT75, KRT76, KRT77, KRT78, KRT8, KRT80, KRT81, KRT82, KRT85, KRT9, KTN1, KYAT3, KYNU, LAMB2, LAMTOR1, LANCL1, LARP1, LARP4B, LARS1, LASP1, LAT, LCP1,
LDB3, LDHA, LDHB, LETM2, LGALS1, LGALS3BP, LGALS7B, LGMN, LIMA1, LIN7A, LLGL1, LMNA, LMNB1, LONP1, LRBA, LRRC15, LRRC47, LRRC59, LSM12, LSM2, LTBP4, LTV1, LUC7L2, LYAR, LYPLA1,
LYPLA2, LYZ, MACF1, MACROD1, MAGOH, MAP1A, MAP1B, MAP1LC3A, MAP1LC3B, MAP1S, MAP3K11, MAP4, MAP7, MAP7D1, MAPK1, MAPK14, MAPK8, MAPKAP1, MAPRE1, MAPRE2, MARK1, MARK2, MARK3, MARK4, MARS1,
MAT2A, MATR3, MCCC1, MCCC2, MCM2, MCM3, MCM4, MCM5, MCM6, MDH2, MDN1, MED14, MELK, MET, MIA2, MIF, MKI67, MLEC, MLST8, MME, MMP2, MOGS, MOV10, MPP1, MPP2,
MRE11, MRPL12, MRPL13, MRPL43, MRPL44, MRPS11, MRPS14, MRPS22, MRPS23, MRPS25, MRPS27, MRPS28, MRPS34, MRPS6, MRTO4, MSH6, MSI2, MSN, MTAP, MTDH, MTHFD1, MTHFD1L, MTOR, MTPN, MTREX,
MVP, MYBBP1A, MYCBP2, MYH10, MYH9, MYL12B, MYL4, MYL6, MYLK3, MYO18A, MYO1B, NAA15, NAA38, NACA, NAP1L1, NAP1L4, NAPA, NAPG, NARS1, NAT10, NBR1, NCBP1, NCOA3, NCOA5, NCOA7,
NDUFA10, NDUFA2, NDUFA5, NDUFA9, NDUFB4, NDUFS1, NDUFS3, NDUFV2, NECAP2, NEDD4, NEDD8, NEK1, NEK9, NFKB1, NHERF1, NHP2, NIF3L1, NIP7, NIPSNAP1, NIPSNAP2, NKRF, NLRC4, NME1, NME2, NNT,
NOC3L, NOLC1, NOM1, NONO, NOP2, NOP56, NOP58, NPEPPS, NPHS1, NPM1, NQO2, NSDHL, NSMAF, NSUN2, NUAK1, NUCKS1, NUCLEOLIN, NUDC, NUDT1, NUDT16L1, NUDT21, NUFIP2, NUMA1, NUP155, NUP188,
NUP205, NUP210, NUP214, NUP88, NXF1, OAT, OBSL1, OGT, OLA1, OPA1, OR2T6, OR3A2, OR8D2, OTUB1, OXSR1, P4HB, PA2G4, PABPC1, PABPC4, PABPN1, PACS1, PAEP, PAFAH1B2, PAFAH1B3, PAICS,
PAIP2, PALB2, PAN2, PAPPA, PARD3, PC, PCBD1, PCBP1, PCBP2, PCCA, PCCB, PCDH1, PCED1B, PCK2, PCM1, PCMT1, PCNA, PDAP1, PDCD10, PDCD5, PDCD6, PDCD6IP, PDE4B, PDHA1, PDHB,
PDIA3, PDIA4, PDIA5, PDIA6, PDLIM5, PDPK1, PDXK, PDZRN4, PEBP1, PEF1, PEG3, PELP1, PES1, PF4V1, PFDN2, PFKL, PFKP, PFN1, PFN2, PGAM2, PGAM5, PGK1, PGM2, PHB1, PHB2,
PHC3, PHF5A, PHGDH, PI4KA, PICALM, PIGK, PIK3R2, PIM1, PIP, PKLR, PKM, PKN1, PKN2, PKP1, PLA2G4F, PLAG1, PLCB3, PLEC, PLG, PLOD1, PLOD3, PLRG1, PLS3, PMVK, PNMA1,
PNMA2, PNP, POF1B, POFUT2, POLR1A, POLR1C, POLR2A, POLR2C, POLR2E, POTEH, POU5F1, PPA1, PPBP, PPIA, PPID, PPIH, PPL, PPP1CA, PPP1CB, PPP1CC, PPP2CA, PPP2CB, PPP2R1A, PPP2R1B, PPP2R2B,
PPP2R2D, PPP3CB, PPP4C, PPT1, PRDX1, PRDX2, PRDX3, PRDX4, PRDX6, PRH2, PRKAA1, PRKAA2, PRKAB1, PRKAB2, PRKACA, PRKAG1, PRKAG2, PRKAR2A, PRKCA, PRKCB, PRKCD, PRKCI, PRKCSH, PRKCZ, PRKDC,
PRMT1, PRMT5, PRPF19, PRPF38B, PRPF39, PRPF4, PRPF40A, PRPF6, PRPF8, PRPH, PRPS2, PRR5, PRRC2C, PRSS1, PRSS3, PRSS3P2, PRXL2A, PSD4, PSMA2, PSMA3, PSMA4, PSMA5, PSMA6, PSMA7, PSMB1,
PSMB2, PSMB3, PSMB4, PSMB5, PSMB6, PSMC1, PSMC2, PSMC3, PSMC4, PSMC5, PSMC6, PSMD1, PSMD11, PSMD12, PSMD13, PSMD2, PSMD3, PSMD4, PSMD6, PSMD9, PSME3, PSMG1, PSMG2, PSPC1, PTBP1,
PTGES3, PTK2B, PTPN11, PUF60, PURA, PUS1, PWP1, PYCR2, PYGB, PYGL, QARS, QKI, QPCT, QTRT2, R3HCC1, RAB10, RAB11B, RAB11FIP5, RAB15, RAB1A, RAB33B, RAB35, RAB39A, RAB3GAP2, RAB5C,
RAB7A, RAC1, RACK1, RAD50, RAE1, RALY, RAN, RANBP1, RANBP2, RANBP3, RANBP6, RANGAP1, RAP1B, RAP2B, RAP2C, RARS1, RASSF1, RASSF5, RBBP4, RBBP6, RBBP7, RBM12, RBM12B, RBM14, RBM15,
RBM15B, RBM22, RBM25, RBM28, RBM3, RBM34, RBM39, RBM4B, RBM7, RBMX, RBMXL1, RBMXL2, RCBTB1, RCC1, RCC2, RCN2, RDX, RECQL4, RESF1, RFC1, RFC2, RFC4, RFC5, RFX7, RICTOR,
RLF, RNH1, RNMT, RNPS1, RO60, RPA1, RPA2, RPF2, RPL10, RPL10A, RPL10L, RPL11, RPL12, RPL13, RPL13A, RPL14, RPL15, RPL17, RPL18, RPL18A, RPL19, RPL21, RPL22, RPL23, RPL23A,
RPL24, RPL26, RPL26L1, RPL27, RPL27A, RPL28, RPL29, RPL3, RPL30, RPL31, RPL32, RPL34, RPL35, RPL35A, RPL36, RPL37A, RPL38, RPL4, RPL5, RPL6, RPL7, RPL7A, RPL7L1, RPL8, RPLP0,
RPLP1, RPLP2, RPN1, RPN2, RPS10, RPS11, RPS12, RPS13, RPS14, RPS15, RPS15A, RPS16, RPS17, RPS18, RPS19, RPS2, RPS20, RPS21, RPS23, RPS24, RPS25, RPS26, RPS27, RPS27L, RPS28,
RPS29, RPS3, RPS3A, RPS4X, RPS5, RPS6, RPS6KA1, RPS6KA3, RPS6KA4, RPS6KA6, RPS7, RPS8, RPS9, RPSA, RPTN, RRBP1, RRP1, RRS1, RSL1D1, RSU1, RTCB, RTKN2, RTRAF, RUVBL1, RUVBL2,
RYR2, S100A11, S100A16, S100A7, S100A8, S100A9, SAA4, SACK1F, SACK1H, SACS, SAFB, SAFB2, SAMHD1, SAR1A, SAR1B, SARS1, SART3, SCAF1, SCAP, SCN5A, SCRIB, SDF4, SDHA, SDHB, SEC22B,
SEC23A, SEC23B, SEC24A, SEC24B, SEC24C, SEC31A, SEC61A1, SEC61B, SEPTIN11, SEPTIN2, SEPTIN7, SEPTIN9, SERBP1, SERPINB12, SERPINB13, SERPINB2, SERPINB3, SERPINB4, SERPIND1, SERPING1, SERPINH1, SERTAD3, SERTAD4, SET, SETDB2,
SETX, SF1, SF3A1, SF3A3, SF3B1, SF3B2, SF3B3, SF3B4, SFN, SFPQ, SGO2, SGPL1, SH3BP5, SHC1, SHMT1, SHMT2, SIK2, SIK3, SIN3A, SIPA1, SKA1, SKA2, SKA3, SLA2, SLC16A1,
SLC1A5, SLC25A1, SLC25A13, SLC25A3, SLC25A5, SLC25A6, SLC2A1, SLC3A2, SLC48A1, SLC6A9, SLC9A8, SLIRP, SLK, SMAD3, SMAP2, SMARCA4, SMARCB1, SMARCC1, SMARCC2, SMC1A, SMC2, SMC4, SMCHD1, SNAP23, SNAP29,
SND1, SNRNP200, SNRNP27, SNRNP40, SNRNP70, SNRPA, SNRPA1, SNRPB, SNRPB2, SNRPC, SNRPD1, SNRPD2, SNRPD3, SNRPE, SNRPF, SNRPG, SNU13, SORBS3, SPAST, SPATA31A7, SPEF2, SPR, SPTAN1, SPTBN1, SQSTM1,
SRC, SRI, SRM, SRP14, SRP9, SRPK1, SRPX, SRRM2, SRRT, SRSF1, SRSF10, SRSF11, SRSF2, SRSF3, SRSF4, SRSF5, SRSF7, SRSF9, SRY, SSB, SSBP1, SSR4, SSRP1, ST13, STAT5B,
STAU1, STBD1, STIP1, STK10, STK3, STK33, STK4, STOM, STON2, STRAP, STRBP, STX4, STXBP3, SUB1, SUGP2, SUPT16H, SUPT5H, SURF4, SYK, SYNCRIP, SYNE1, TAF15, TAGLN2, TALDO1, TANK,
TARDBP, TARS1, TBC1D15, TBC1D19, TBC1D2B, TBK1, TBKBP1, TCP1, TECR, TEFM, TENM3, TEX10, TF, TFAM, TFG, TFRC, TGM1, TGM2, TGM3, TGM4, THOC2, THOC6, THRAP3, TIA1, TIAL1,
TIAM1, TIMM44, TIMM50, TJP1, TK1, TKT, TLN1, TLN2, TM9SF1, TMC1, TMED10, TMED2, TMED9, TMEM160, TMPO, TMT1A, TMX1, TNIK, TNK1, TNK2, TNPO1, TNPO2, TNRC6B, TNS3, TOP1,
TOP2A, TP53BP1, TPI1, TPM1, TPM3, TPR, TRA2A, TRAP1, TRAPPC11, TRAPPC3, TRIM21, TRIM25, TRIM28, TRIM41, TRIM45, TSC22D1, TSLIG3A, TSR1, TSR2, TTBK2, TTC9C, TTLL12, TTN, TTPAL, TTR,
TUBA1A, TUBA1B, TUBA1C, TUBA3C, TUBA4A, TUBB, TUBB1, TUBB2A, TUBB2B, TUBB3, TUBB4A, TUBB4B, TUBB6, TUBB8, TUFM, TUT4, TXN, TYMS, U2AF1, U2AF2, U2SURP, UBA5, UBA52, UBAC2, UBASH3B,
UBC, UBE2L3, UBE2M, UBE2N, UBE2NL, UBL5, UBR4, UCHL5, UGDH, ULK3, UNC79, UNC80, UPF1, USP15, USP39, UTP18, UTRN, VAMP8, VAPA, VASP, VCAM1, VCL, VCP, VDAC1, VDAC2,
VIM, VPS26A, VPS28, VPS35, VPS45, VSIG8, VTN, WBP2, WDFY3, WDR1, WDR11, WDR36, WDR45B, WDR48, WDR5, WDR62, WDR77, WIZ, XPNPEP3, XPO1, XPO5, XRCC5, XRCC6, XRN2, YAE1,
YARS1, YBEY, YBX1, YBX3, YES1, YLPM1, YTHDC2, YTHDF2, YWHAB, YWHAE, YWHAG, YWHAH, YWHAQ, YWHAZ, ZC3H4, ZC3HAV1, ZC3HAV1L, ZCCHC8, ZMPSTE24, ZNF207, ZNF232, ZNF24, ZNF292, ZNF326, ZNF510,
ZNF638, ZNFX1, ZW10, ZYX
